# HASPIN

Organism: Homo sapiens
Source: Harmonizome dataset Kinase Library Serine Threonine Kinome Atlas
Set type: kinase
Association: substrate-kinase associations from high-thorughput phosphoproteomics data
Measurement: protein phosphorylation by PSPA

germ cell associated 2 (haspin).  (NCBI Entrez Gene Database, 83903)

Genes (100):
PLK1, ARHGAP35, CACNA1B, CBARP, TIAM1, VDR, MICALL1, EHBP1, NCF4, LRRC8A, TOR4A, KTN1, HEXIM1, ORAI1, ATP8B1, TACC1, RPL26L1, TRA2A, TRA2B, DNTTIP2, IRS1, IRS2, ARHGEF11, ACIN1, EGFR,
ZCCHC7, PALLD, SLC18B1, CARMIL1, FRMD4B, DYNLRB1, WDR62, RPL26, SF3B1, NSMCE4A, GRAMD1B, ARHGAP19, ABHD11, PHLDB1, FNBP1, HRH1, SRSF7, SRSF1, SRSF2, MLLT6, TNFRSF1A, PPIL4, PLEKHA6, RASAL3, ARX,
FHOD1, RGS18, ZC3H14, ZC3H18, NUP93, CDR2L, SRRM1, SRRM2, ARHGAP22, ARHGAP21, GNA15, SLC14A2, GABRB3, RB1, COBLL1, DONSON, SLK, HOXA9, SRSF10, DROSHA, PCM1, CHERP, KIF3A, ANKRD33B, H3-3B,
NPAT, ZNF318, KCNK12, NELFE, FXYD1, DGKD, DCLRE1C, FTSJ3, YJU2B, MAP2K1, CHD1, DGAT1, MYG1, LIMK2, CLK1, CLK2, CLK3, LSR, KIF4A, BABAM1, PRAM1, INCENP, H3C7, SF1, LARP1
